Organism: Pseudomonas aeruginosa PAO1
Source: Gene Ontology annotations
Aspect: biological process
Evidence codes: IBA biological aspect of ancestor

Genes annotated directly (1):
- PA1960 (hypothetical protein): involved in, IBA

Further genes annotated to more specific terms (1):
- rppH

GO term: regulation of mRNA stability
Any process that modulates the propensity of mRNA molecules to degradation. Includes processes that both stabilize and destabilize mRNAs.
Identifier: GO:0043488
Parent terms: is a regulation of RNA stability; is a regulation of mRNA catabolic process
Child terms with annotated genes: mRNA destabilization (1)
